TAF5L
Homo sapiens, miEAA, miRTarBase mature

microRNAs (7):
hsa-miR-218-5p, hsa-let-7c-5p, hsa-miR-98-5p, hsa-miR-155-5p, hsa-miR-877-3p, hsa-let-7a-5p, hsa-miR-181b-5p
